# Donohue syndrome

Organism: Xenopus tropicalis
Source: Alliance of Genome Resources disease annotations
Evidence codes: IEA electronic annotation

A syndrome that is characterized by protuberant and low-set ears, flaring nostrils, thick lips, enlarged secondary sex organs and overwhelming insulin resistance and has material basis in mutation within the INSR gene causing abnormalities in the insulin receptor.

Associated genes (1):
- insr (insulin receptor): implicated via orthology, IEA based on INSR (Hsa), Insr (Mmu)

Identifier: DOID:0050470
Synonyms: leprechaunism; leprechaunism syndrome
Parent terms: is a autosomal recessive disease; is a syndrome; is a Multiple Abnormalities; is a Craniofacial Abnormalities; is a diabetes mellitus
